Organism: Homo sapiens
Source: Harmonizome dataset GO Biological Process Annotations 2023
Set type: biological process
Association: gene-biological process associations from curated gene annotations
Measurement: association by literature curation

Genes (7):
AHCYL1 ATP2A2 CALM1 PACS2 PDZD8 PSEN2 VMP1

Set: mitochondrion-endoplasmic reticulum membrane tethering
Link: http://amigo.geneontology.org/amigo/term/GO_1990456
